Organism: Bos taurus
Source: Gene Ontology annotations
Aspect: molecular function
Evidence codes: IBA biological aspect of ancestor

Genes annotated directly (2):
- P2RY1: enables, IBA
- P2RY2: enables, IBA

GO term: A1 adenosine receptor binding
Binding to an A1 adenosine receptor.
Identifier: GO:0031686
Parent terms: is a adenosine receptor binding
